GO term: regulation of cholesterol transport
Species: Mus musculus
Database: Gene Ontology annotations
Description: Any process that modulates the frequency, rate or extent of the directed movement of cholesterol into, out of or within a cell, or between cells, by means of some agent such as a transporter or pore.
Identifier: GO:0032374
Parent terms: is a regulation of sterol transport
Regulates: regulates cholesterol transport
Child terms with annotated genes: regulation of cholesterol efflux (41); negative regulation of cholesterol transport (15); positive regulation of cholesterol transport (39); regulation of intracellular cholesterol transport (8); regulation of cholesterol import (9); regulation of reverse cholesterol transport (2)
Aspect: biological process
Evidence codes: EXP inferred from experiment; IEA electronic annotation; IMP mutant phenotype; ISO sequence orthology

Genes annotated directly (3):
- Furin (furin, paired basic amino acid cleaving enzyme): acts upstream of or within, IMP PMID:21147780
- Osbpl6 (oxysterol binding protein-like 6): involved in, EXP PMID:30028970; ISO
- Sec24a (SEC24 homolog A, COPII coat complex component): acts upstream of or within, IMP (occurs in plasma) PMID:23580231

Genes annotated directly: involved in, IEA; ISO (5):
Apoa4, Apoc1, Gsk3a, Gsk3b, Vapa

Further genes annotated to more specific terms (58):
Lamtor1, Nr1h2, Yjefn3, Pparg, Ttc39b, Washc1, Cav1, Abca8b, Ces1f, Commd1, Abca12, Apoc3, Anxa2, Pla2g10, Arv1, Trem2, Nfkb1, Ptch1, Scp2, Apoa1, Abcg1, Zdhhc8, Abca8a, Lrp1, Adipoq,
Abca7, Mpo, Ces1g, Abcb4, Nr1h3, Apoa2, Pon1, Abca3, Abca2, Irak1, Lipg, Gps2, Shh, Abcg4, Ces1a, Sirt1, Abca1, Tmem97, Eepd1, Ldlrap1, Nus1, Apoc2, Egf, Ces1e, Abca13,
Nfkbia, Mapk3, Pltp, Srebf2, Abca5, Apoe, Naxe, Pcsk9
